Compound: PD081626
Species: Homo sapiens
Database: Probes & Drugs

Targets (14):
- HDAC8 (histone deacetylase 8): biochemical pActivity 5.64
- HDAC5 (histone deacetylase 5): biochemical pActivity 5.41
- HCK (HCK proto-oncogene, Src family tyrosine kinase): biochemical pActivity 6.3
- HDAC3 (histone deacetylase 3): biochemical pActivity 7.72
- HDAC9 (histone deacetylase 9): biochemical pActivity 4.55
- ABL1 (ABL proto-oncogene 1, non-receptor tyrosine kinase): biochemical pActivity 5.63
- HDAC6 (histone deacetylase 6): biochemical pActivity 8.57
- HDAC4 (histone deacetylase 4): biochemical pActivity 5.4
- HDAC10 (histone deacetylase 10): biochemical pActivity 7.29
- HDAC11 (histone deacetylase 11): biochemical pActivity 6.65
- SRC (SRC proto-oncogene, non-receptor tyrosine kinase): biochemical pActivity 6.86
- HDAC7 (histone deacetylase 7): biochemical pActivity 4.88
- HDAC2 (histone deacetylase 2): biochemical pActivity 6.64
- HDAC1 (histone deacetylase 1): biochemical pActivity 8.33
